Organism: Homo sapiens
Source: Harmonizome dataset Pathway Commons Protein-Protein Interactions
Set type: interacting protein
Association: protein-protein associations from low-throughput or high-throughput protein-protein interaction data
Measurement: association by data aggregation

Genes (27):
- AKTIP (AKT interacting protein)
- CCNB1 (cyclin B1)
- CREB3 (cAMP responsive element binding protein 3)
- DENR (density regulated re-initiation and release factor)
- DNM1L (dynamin 1L)
- ECPAS (Ecm29 proteasome adaptor and scaffold)
- FIS1 (fission, mitochondrial 1)
- MAP1B (microtubule associated protein 1B)
- MAVS (mitochondrial antiviral signaling protein)
- MFN1 (mitofusin 1)
- MFN2 (mitofusin 2)
- PRKN (parkin RBR E3 ubiquitin protein ligase)
- SOD1 (superoxide dismutase 1)
- TANK (TRAF family member associated NFKB activator)
- TRAF6 (TNF receptor associated factor 6)
- UBA52 (ubiquitin A-52 residue ribosomal protein fusion product 1)
- UBC (ubiquitin C)
- UBE2D1 (ubiquitin conjugating enzyme E2 D1)
- UBE2D2 (ubiquitin conjugating enzyme E2 D2)
- UBE2D3 (ubiquitin conjugating enzyme E2 D3)
- UBE2E1 (ubiquitin conjugating enzyme E2 E1)
- UBE2E3 (ubiquitin conjugating enzyme E2 E3)
- UBE2I (ubiquitin conjugating enzyme E2 I)
- UBE2N (ubiquitin conjugating enzyme E2 N)
- UBE2T (ubiquitin conjugating enzyme E2 T)
- UBE2W (ubiquitin conjugating enzyme E2 W)
- UTRN (utrophin)

Gene set: MARCH5
membrane-associated ring finger (C3HC4) 5. MARCH5 is a ubiquitin ligase of the mitochondrial outer membrane that plays a role in the control of mitochondrial morphology by regulating mitofusin-2 (MFN2; MIM 608507) and DRP1 (DNM1L; MIM 603850) (Nakamura et al., 2006 [PubMed 16936636]).[supplied by OMIM, Mar 2008] (NCBI Entrez Gene Database, 54708)
Link: http://www.ncbi.nlm.nih.gov/gene/54708
